Organism: Macaca mulatta
Source: Gene Ontology annotations
Aspect: molecular function
Evidence codes: IEA electronic annotation

Genes annotated directly (1):
- NKX3-1 (NK3 homeobox 1): enables, IEA

GO term: MADS box domain binding
Binding to a MADS box domain, a protein domain that encodes the DNA-binding MADS domain. The MADS domain binds to DNA sequences of high similarity to the motif CC[A/T]6GG termed the CArG-box. MADS-domain proteins are generally transcription factors. The length of the MADS-box is in the range of 168 to 180 base pairs.
Identifier: GO:0097162
Parent terms: is a protein domain specific binding
